# TNF receptor-associated periodic fever syndrome (TRAPS)

Organism: Homo sapiens
Source: DisGeNET, all sources
Class: Disease or Syndrome

Score 0.3 or more (1):
- TNFRSF1A (TNF receptor superfamily member 1A)

Score 0.1 to 0.3 (1):
TNF

Score below 0.1, mostly text-mined (88):
- MEFV (MEFV innate immunity regulator, pyrin)
- IL1B (interleukin 1 beta)
- NLRP3 (NLR family pyrin domain containing 3)
- IL1A (interleukin 1 alpha)
- GPT (glutamic--pyruvic transaminase)
- IL1RN (interleukin 1 receptor antagonist)
- IL6 (interleukin 6)
- MVK (mevalonate kinase)
- MAPK14 (mitogen-activated protein kinase 14)
- CCL2 (C-C motif chemokine ligand 2)
- TLR4 (toll like receptor 4)
- NOD2 (nucleotide binding oligomerization domain containing 2)
- AKT1 (AKT serine/threonine kinase 1)
- FAS (Fas cell surface death receptor)
- ATP7B (ATPase copper transporting beta)
- CAPS (calcyphosine)
- CASP3 (caspase 3)
- CD14 (CD14 molecule)
- CGA (glycoprotein hormones, alpha polypeptide)
- CGB3 (chorionic gonadotropin subunit beta 3)
- CORD1 (cone rod dystrophy 1 (autosomal dominant))
- CRK (CRK proto-oncogene, adaptor protein)
- CRP (C-reactive protein)
- CSF2 (colony stimulating factor 2)
- CUX1 (cut like homeobox 1)
- CYP17A1 (cytochrome P450 family 17 subfamily A member 1)
- EPHA3 (EPH receptor A3)
- FCGR3A (Fc gamma receptor IIIa)
- FCGR3B (Fc gamma receptor IIIb)
- HCLS1 (hematopoietic cell-specific Lyn substrate 1)
- HTC2 (hypertrichosis 2 (generalized, congenital))
- IL2RB (interleukin 2 receptor subunit beta)
- CXCL8 (C-X-C motif chemokine ligand 8)
- IL10 (interleukin 10)
- IRF7 (interferon regulatory factor 7)
- NOS3 (nitric oxide synthase 3)
- PC (pyruvate carboxylase)
- PIK3CA (phosphatidylinositol-4,5-bisphosphate 3-kinase catalytic subunit alpha)
- PIK3CB (phosphatidylinositol-4,5-bisphosphate 3-kinase catalytic subunit beta)
- PIK3CD (phosphatidylinositol-4,5-bisphosphate 3-kinase catalytic subunit delta)
- PIK3CG (phosphatidylinositol-4,5-bisphosphate 3-kinase catalytic subunit gamma)
- PPARG (peroxisome proliferator activated receptor gamma)
- PRKCA (protein kinase C alpha)
- MAPK1 (mitogen-activated protein kinase 1)
- MAP2K1 (mitogen-activated protein kinase kinase 1)
- PROC (protein C, inactivator of coagulation factors Va and VIIIa)
- RELA (RELA proto-oncogene, NF-kB subunit)
- RHD (Rh blood group D antigen)
- ROS1 (ROS proto-oncogene 1, receptor tyrosine kinase)
- CCL4 (C-C motif chemokine ligand 4)
- CCL5 (C-C motif chemokine ligand 5)
- SYT1 (synaptotagmin 1)
- TCF3 (transcription factor 3)
- THBD (thrombomodulin)
- TIMP4 (TIMP metallopeptidase inhibitor 4)
- TLR2 (toll like receptor 2)
- TNFRSF1B (TNF receptor superfamily member 1B)
- TRAF6 (TNF receptor associated factor 6)
- VEGFA (vascular endothelial growth factor A)
- XBP1 (X-box binding protein 1)
- AIMP2 (aminoacyl tRNA synthetase complex interacting multifunctional protein 2)
- KHSRP (KH-type splicing regulatory protein)
- IL18R1 (interleukin 18 receptor 1)
- MSC (musculin)
- ADIPOQ (adiponectin, C1Q and collagen domain containing)
- GRAP2 (GRB2 related adaptor protein 2)
- EBI3 (Epstein-Barr virus induced 3)
- FST (follistatin)
- AHSA1 (activator of HSP90 ATPase activity 1)
- PSIP1 (PC4 and SRSF1 interacting protein 1)
- RNF19A (ring finger protein 19A, RBR E3 ubiquitin protein ligase)
- POLDIP2 (DNA polymerase delta interacting protein 2)
- SIGLEC7 (sialic acid binding Ig like lectin 7)
- NCKIPSD (NCK interacting protein with SH3 domain)
- TLR9 (toll like receptor 9)
- AHI1 (Abelson helper integration site 1)
- RETN (resistin)
- IGAN1 (IgA nephropathy)
- GORASP1 (golgi reassembly stacking protein 1)
- WNK1 (WNK lysine deficient protein kinase 1)
- NLRP12 (NLR family pyrin domain containing 12)
- CGB5 (chorionic gonadotropin subunit beta 5)
- CGB8 (chorionic gonadotropin subunit beta 8)
- APOA5 (apolipoprotein A5)
- DOCK11 (dedicator of cytokinesis 11)
- HFM1 (helicase for meiosis 1)
- MIR92B (microRNA 92b)
- DNLZ (DNL-type zinc finger)

UMLS: C1275126
